# phosphoglycerate kinase activity

Organism: Drosophila melanogaster
Source: Gene Ontology annotations
Aspect: molecular function
Evidence codes: IBA biological aspect of ancestor; IEA electronic annotation; ISS sequence or structural similarity

Catalysis of the reaction: 3-phospho-D-glycerate + ATP = 3-phospho-D-glyceroyl phosphate + ADP + H+.

Genes annotated directly (2):
- CG9961 (uncharacterized protein): enables, IEA; ISS; IBA
- Pgk (Phosphoglycerate kinase): enables, IEA; ISS; IBA

Identifier: GO:0004618
Parent terms: is a kinase activity; is a phosphotransferase activity, carboxyl group as acceptor
